# heart valve primordium

Organism: Mus musculus
Source: Alliance of Genome Resources curated wild-type expression
Aspect: anatomical structure

Genes expressed here (4):
- Bmp2 (bone morphogenetic protein 2): (TS20, knock-in reporter) PMID:29198724
- Ltbp1 (latent transforming growth factor beta binding protein 1): (TS20, knock-in reporter) PMID:21181942
- Vcan (versican): (TS20, immunohistochemistry) PMID:21749862; (TS20, RNA in situ) PMID:9734475
- Zeb2 (zinc finger E-box binding homeobox 2): (TS20, RNA in situ) PMID:16957952

Further genes annotated to more specific terms (5):
- Dchs1 (dachsous cadherin related 1)
- Bmp4 (bone morphogenetic protein 4)
- Msx2 (msh homeobox 2)
- Csrp2 (cysteine and glycine-rich protein 2)
- Zfpm1 (zinc finger protein, multitype 1)

Identifier: EMAPA:36707
Parent terms: part of heart
Child terms with annotated genes: atrioventricular valve primordium (6)
